intracellular phosphate ion homeostasis
Canis lupus familiaris, Gene Ontology annotations

A homeostatic process involved in the maintenance of a steady state level of phosphate ions within a cell.

Identifier: GO:0030643
Synonyms: cellular phosphate ion homeostasis; intracellular Pi homeostasis
Parent terms: is a phosphate ion homeostasis; is a intracellular chemical homeostasis
Aspect: biological process
Evidence codes: IBA biological aspect of ancestor; IEA electronic annotation

Genes annotated directly (1):
- GCM2 (glial cells missing transcription factor 2): involved in, IEA

Genes annotated directly: involved in, IBA; IEA (4):
SLC34A1 SLC34A2 SLC34A3 XPR1
